Organism: Homo sapiens
Source: Harmonizome dataset Phosphosite Textmining Biological Term Annotations
Set type: biological term
Association: protein-biological term associations by occurrence of biological term in abstracts of publications describing phosphosite on protein
Measurement: association by text-mining

Genes (334):
PIK3AP1 APP GHR ITGB3 RPS6 TRPC4 WNK2 GIT1 ABL2 MAPK7 CLIC5 RAD52 EPHB3 NTRK1 FOXO3 PPP1R8 TIAM1 SPTA1 MAPK14 ARHGAP35 EGFR ABI1 ITK MUSK TTK
CD300LF ERBB4 PSMA2 CYCS ESR1 KHDRBS3 CHEK1 CUL3 DPYSL3 CD300LB GRIN2B GNAQ EPHB2 IFNGR1 CTNNB1 MPL LY96 CD247 SSB GRB2 ITGA4 MMP14 NTRK2 FES CBL
CDCP1 LAT INPP5D S100A9 RACK1 INSR CRK MET RPS3 IRS1 RAPGEF1 NLGN1 CSRP1 PCNA ZAP70 ADRB2 CASS4 STAT5A VIM MYLK FGFR3 FLOT2 NFKBIA VAV3 EPHB1
MAGI1 BTK CEACAM1 VCP IL7R CACNA1C TLR3 H2AX PTPN1 HGS ARHGEF7 MAPT PRKDC MAPK1 DYRK1A RAB24 CD5 MAG DOK1 VASP PIP5K1C APPL1 NSF STAT2 SPTLC1
IL2RB TP53 BDKRB2 MS4A2 JAK2 CD33 EZR LRP1 ITGB1 P2RX6 AKT1 ARHGAP42 CDC25C PRPH CNN1 ARHGDIA CSF1R SGK1 CTLA4 SHC3 JAK1 FYN POLR2A ANTXR1 NOXA1
RBX1 APBB1 PRKCE ITGB7 RAD51 DOK2 STAM2 GAB2 LCK PRKCD PLXNB1 INPPL1 ICAM1 ACP1 NFASC SDC2 COX4I1 BCR AR DAB1 PLCG2 LY6G6F EYA3 CELF2 YES1
PTPN18 IL6ST PAG1 SPTAN1 HCK AGO2 EPHB6 H3C1 ADD1 ATM GSK3A DPYSL2 DDR1 EPHA4 PTPRE AGTR1 SKAP2 LCP2 EPS15 MEGF10 MUC1 FGFR1 RET KCNH2 TEK
CDK2 TGFBR2 PXN STAT5B SHC1 ABL1 NCOA3 CD79A CAV2 NOS3 PLD2 JAK3 PIK3R1 KCNJ2 PILRA CTNND2 TYK2 BAD WAS PLSCR1 KCNB1 EMD CD22 ANXA1 ALK
CHEK2 CD3E EPHA5 MAPK3 FRS2 PTPRR ERBB2 EPHA2 COX5A CAV1 TNNI3 NOL3 EPB41 APLP2 TRPC3 PTPN6 FLT1 KCNMA1 LYN CFL1 CREB1 DAPP1 RPS6KB1 ITPR1 FYB1
TJP1 BACH1 PTK2B IFNAR1 NMT1 GRK2 TGFB1I1 PLCG1 KAT5 ANXA2 PTEN EPHA3 ATIC ITGB4 GAB1 IGF1R FABP3 IRS2 TRIP6 RELA KIT STAM SLC25A5 PTPRA SYK
PTPN11 ERBB3 CDK1 PRKD1 ATP1A1 CYP19A1 VAV1 ATF2 FLOT1 CSNK2A1 IL10RA SRC EIF4EBP1 MPIG6B FGFR2 PDGFRA CNN3 ROCK2 AGAP2 ADK KEAP1 DCD IL1R1 DDX5 SIRPA
CD19 TBX21 CSF2RB GSK3B PAK1 FER SPRY2 MDM2 CRKL ATP4A SH3PXD2A RAF1 YWHAZ PPP2CA PDPK1 PDGFRB ARAP3 APBA2 CDKN1B ACVR1B STAT1 SFPQ DLG2 PTPRC NECTIN2
BCAR1 CD84 HOXA10 FGB TP73 PTK2 DUSP6 ANTXR2 CSF3R SH3PXD2B FLT3 ETV6 CTTN TYMS PKM RASA1 GNA11 NAGK CTNND1 PRLR ARHGAP12 ADD2 STAT3 FLNA OPRK1
PECAM1 EPOR HSP90AB1 MPZ CACNA1B KDR ADAM17 LPP PDZD11

Gene set: phosphotyrosine
